Organism: Mus musculus
Source: miEAA, miRPathDB GO Biological process mature

microRNAs (1):
mmu-miR-211-5p

microRNA set: semicircular canal development
